Seoul virus 80-39: curated Gene Ontology annotations
Source: UniProt-GOA
Evidence codes: ISS sequence or structural similarity

RNA-templated viral transcription (biological process, GO:0039696)
- L (RNA-directed RNA polymerase L): involved in, ISS

negative stranded viral RNA replication (biological process, GO:0039689)
- L: involved in, ISS

host cell Golgi membrane (cellular component, GO:0044178)
- GP (Envelopment polyprotein): located in, ISS

host cell endoplasmic reticulum membrane (cellular component, GO:0044167)
- GP: located in, ISS

host cell mitochondrion (cellular component, GO:0033650)
- GP: located in, ISS

host cell surface (cellular component, GO:0044228)
- GP: located in, ISS

virion membrane (cellular component, GO:0055036)
- GP: located in, ISS
